PMC11399026-tau-13-08-1472-supplementary.pdf-1-MYB_MYB
Homo sapiens, Harmonizome dataset Rummagene Transcription Factor Associations 2026

Study: PMC11399026
Set type: transcription factor
Association: gene-transcription factor associations from automated text-mining of biomedical literature
Measurement: association by text-mining

Genes (23):
PHACTR2, PPIA, RHOA, PIK3R5, SOD1, VTI1B, SERPING1, STXBP3, RAPGEF3, RAC1, TUBA3D, PTPN11, VAV2, PRKAR2A, PRKCQ, TUBB2B, ZFPM2, SCG3, TGFB1, ORM1, TRPC6, PDLIM1, TMEM140
